Gene list: NON-MELANOMA SKIN CANCER
Species: Homo sapiens
Database: Enrichr library GWAS Catalog 2025
Set type: genes mapped to variants associated with a trait
Resource: https://www.ebi.ac.uk/gwas

Genes (21):
ASIP, CDKN2B, CLPTM1L, CPVL, CYRIA, DEFB135, EXOC2, FLACC1, FOXP1, GNG2, IRF4, KRT5, MC1R, RALY, RCC2, RGS22, RHOU, TGM3, THNSL2, TYR, ZFHX4
